ubiquitin-like protein peptidase activity
Saccharomyces cerevisiae S288C, Gene Ontology annotations

An isopeptidase activity that cleaves ubiquitin or ubiquitin-like proteins (ULP; e.g. ATG8, ISG15, NEDD8, SUMO) from target proteins.

Identifier: GO:0019783
Synonyms: small conjugating protein-specific isopeptidase activity; small conjugating protein-specific protease activity; ubiquitin-like hydrolase activity; ubiquitin-like protein-specific isopeptidase activity; ubiquitin-like protein-specific protease activity; ubiquitinyl-like hydrolase activity
Parent terms: is a peptidase activity
Child terms with annotated genes: deSUMOylase activity (2); deNEDDylase activity (1); ubiquitin-like protein-specific endopeptidase activity (1); deubiquitinase activity (24)
Aspect: molecular function
Evidence codes: IEA electronic annotation; NAS non-traceable author statement

Genes annotated directly (2):
- ULP2 (SUMO protease ULP2): enables, IEA
- ULP1 (SUMO protease ULP1): enables, IEA

Complexes and other annotated entities (1):
- UBP3-BRE5 ubiquitin hydrolase complex: enables, NAS PMID:12778054

Further genes annotated to more specific terms (24):
DOA4, MIY2, MIY3, OTU1, OTU2, RPN11, RRI1, SAD1, UBP1, UBP10, UBP11, UBP12, UBP13, UBP14, UBP15, UBP16, UBP2, UBP3, UBP5, UBP6, UBP7, UBP8, UBP9, YUH1
